Organism: Homo sapiens
Source: Enrichr library Rare Diseases AutoRIF Gene Lists
Set type: genes associated with a disease
Resource: https://amp.pharm.mssm.edu/geneshot/

Genes (34):
- CPM (carboxypeptidase M)
- NTS (neurotensin)
- CNR2 (cannabinoid receptor 2)
- AFP (alpha fetoprotein)
- PYCR1 (pyrroline-5-carboxylate reductase 1)
- PNKD (PNKD metallo-beta-lactamase domain containing)
- RHO (rhodopsin)
- POMC (proopiomelanocortin)
- ASL (argininosuccinate lyase)
- STH (saitohin)
- CNR1 (cannabinoid receptor 1)
- MADD (MAP kinase activating death domain)
- SLN (sarcolipin)
- OPRM1 (opioid receptor mu 1)
- PALM (paralemmin)
- SRI (sorcin)
- CFP (complement factor properdin)
- ALDH18A1 (aldehyde dehydrogenase 18 family member A1)
- RYR2 (ryanodine receptor 2)
- CACNA1A (calcium voltage-gated channel subunit alpha1 A)
- HP (haptoglobin)
- LETM1 (leucine zipper and EF-hand containing transmembrane protein 1)
- AVP (arginine vasopressin)
- POLG (DNA polymerase gamma, catalytic subunit)
- MARS1 (methionyl-tRNA synthetase 1)
- FAAH (fatty acid amide hydrolase)
- KY (kyphoscoliosis peptidase)
- TUBB2B (tubulin beta 2B class IIb)
- TUBB3 (tubulin beta 3 class III)
- TUBA1A (tubulin alpha 1a)
- GRP (gastrin releasing peptide)
- RYR3 (ryanodine receptor 3)
- TRAP1 (TNF receptor associated protein 1)
- RYR1 (ryanodine receptor 1)

Gene set: Cyclic vomiting syndrome
